Relations of Homo sapiens SEC16A in curated interaction databases, through Pathway Commons

SEC16A interacts with ACLY (BioGRID) [PMID 27664236]; ACTB (IntAct/BioGRID) [PMID 26496610]; AHNAK (BioGRID) [PMID 26344197]; AIFM1 (IntAct/BioGRID) [PMID 29568061]; AIPL1 (IntAct/BioGRID) [PMID 27173435]; AKAP8L (IntAct/BioGRID) [PMID 26496610]; AKIRIN1 (BioGRID) [PMID 34711951]; AKIRIN2 (BioGRID) [PMID 34711951]; ALG13 (BioGRID) [PMID 29395067]; AMBRA1 (BioGRID) [PMID 30166453]; AMOT (BioGRID) [PMID 34079125]; ANKHD1 (IntAct/BioGRID) [PMID 26496610]; ANKRD28 (IntAct/BioGRID) [PMID 24255178]; ANLN (BioGRID) [PMID 31586073]; AP2A1 (IntAct/BioGRID) [PMID 26496610]; AP2B1 (BioGRID) [PMID 34079125]; AR (BioGRID) [PMID 32814769]; ARHGAP18 (BioGRID) [PMID 35271311]; ARHGAP22 (IntAct/BioGRID) [PMID 32203420]; ARHGAP32 (BioGRID) [PMID 32203420]; ARHGEF39 (IntAct/BioGRID) [PMID 32203420]; ARX (IntAct/BioGRID) [PMID 26496610]; ATP2A1 (BioGRID) [PMID 34079125]; ATXN2 (IntAct/BioGRID) [PMID 26496610]; AURKA (BioGRID) [PMID 32989298].
SEC16A interacts with AURKAIP1 (IntAct/BioGRID) [PMID 29568061]; AURKB (IntAct/BioGRID) [PMID 29568061, 31586073, 32707033]; B2M (IntAct) [PMID 28169297]; B3GAT1 (BioGRID) [PMID 34079125]; BAG3 (IntAct/BioGRID) [PMID 26496610]; BAG5 (BioGRID) [PMID 32850835]; BAP1 (BioGRID) [PMID 35446349]; BCAP31 (BioGRID) [PMID 34079125]; BCOR (BioGRID) [PMID 33722704]; BCR (IntAct/BioGRID) [PMID 32707033]; BET1 (IntAct/BioGRID) [PMID 29568061]; BMI1 (IntAct/BioGRID) [PMID 34316702, 35271311]; BMP2K (IntAct/BioGRID) [PMID 26496610]; BRCA1 (BioGRID) [PMID 26831064]; BTBD3 (IntAct/BioGRID) [PMID 26496610]; BTF3 (BioGRID) [PMID 33644029]; BTRC (BioGRID) [PMID 36199071]; C4BPA (IntAct/BioGRID) [PMID 26496610]; CAD (IntAct/BioGRID) [PMID 26496610]; CAMK1 (IntAct/BioGRID) [PMID 32707033]; CAMK2A (IntAct/BioGRID) [PMID 31980649]; CAND1 (IntAct/BioGRID) [PMID 21145461]; CANX (IntAct/BioGRID) [PMID 29568061]; CAPZA2 (IntAct/BioGRID) [PMID 26496610]; CBFB (BioGRID) [PMID 31253590].
SEC16A interacts with CCAR2 (IntAct/BioGRID) [PMID 26496610]; CCDC8 (BioGRID) [PMID 24711643]; CCNF (BioGRID) [PMID 36114006]; CD274 (BioGRID) [PMID 32941674]; CDK2 (IntAct/BioGRID) [PMID 26496610]; CDK7 (IntAct/BioGRID) [PMID 29568061]; CDK8 (IntAct/BioGRID) [PMID 29568061]; CDKN2AIPNL (IntAct/BioGRID) [PMID 26496610]; CENPJ (IntAct/BioGRID) [PMID 26638075]; CEP135 (BioGRID) [PMID 34079125]; CEP192 (IntAct) [PMID 35709258]; CEP250 (BioGRID) [PMID 23443559]; CEP85 (BioGRID) [PMID 29395067]; CFTR (IntAct/BioGRID) [PMID 26618866, 31324722, 36012204]; CHD6 (IntAct/BioGRID) [PMID 26496610]; CHMP4C (BioGRID) [PMID 31586073]; CIAO1 (BioGRID) [PMID 37689310]; CLEC4D (BioGRID) [PMID 34709727]; CLEC4E (BioGRID) [PMID 34709727]; CLINT1 (IntAct/BioGRID) [PMID 26496610, 35271311]; CLPB (BioGRID) [PMID 35271311]; CLTA (IntAct/BioGRID) [PMID 26496610, 34079125, 35271311]; CLTB (IntAct/BioGRID) [PMID 26496610, 34079125, 35271311]; CLTC (IntAct/BioGRID) [PMID 26496610]; CLTCL1 (IntAct/BioGRID) [PMID 26496610].
SEC16A interacts with CNOT2 (BioGRID) [PMID 29395067]; CNOT6L (BioGRID) [PMID 29395067]; CNOT9 (BioGRID) [PMID 29395067]; CNPY3 (BioGRID) [PMID 36966971]; COX14 (IntAct/BioGRID) [PMID 29568061]; CPSF7 (IntAct/BioGRID) [PMID 26496610]; CRY2 (BioGRID) [PMID 25756610]; CSNK1A1 (IntAct/BioGRID) [PMID 23455922, 26496610, 27684187, 32707033, 35271311]; CSNK1D (IntAct/BioGRID) [PMID 32707033]; CSNK1E (IntAct/BioGRID) [PMID 23455922, 32707033]; CTBP1 (IntAct) [PMID 35016035]; CTNNB1 (BioGRID) [PMID 27684187]; CTSB (BioGRID) [PMID 34709727]; CTSL (BioGRID) [PMID 34709727]; CTSS (BioGRID) [PMID 34709727]; CUL3 (IntAct/BioGRID) [PMID 21145461, 35563538]; CUL4A (BioGRID) [PMID 32235678]; DBN1 (IntAct/BioGRID) [PMID 26496610]; DCAF4 (BioGRID) [PMID 37689310]; DCP1A (BioGRID) [PMID 29395067]; DCP1B (BioGRID) [PMID 35271311]; DCTN1 (IntAct/BioGRID) [PMID 26496610]; DCTN2 (BioGRID) [PMID 34079125]; DDX20 (BioGRID) [PMID 29395067]; DERL1 (BioGRID) [PMID 34079125].
SEC16A interacts with DET1 (BioGRID) [PMID 37689310]; DICER1 (IntAct) [PMID 21858095]; DNAAF10 (IntAct/BioGRID) [PMID 26496610]; DNAJC7 (BioGRID) [PMID 35271311]; DOCK3 (IntAct/BioGRID) [PMID 32203420]; DOCK7 (IntAct) [PMID 29187380]; DPP4 (BioGRID) [PMID 34709727]; DSP (IntAct/BioGRID) [PMID 26496610]; DTX2 (BioGRID) [PMID 35198878]; DUSP16 (IntAct/BioGRID) [PMID 28330616, 33961781]; DUSP2 (BioGRID) [PMID 28675297]; DYRK1A (IntAct/BioGRID) [PMID 26949739, 30773093]; DYRK2 (IntAct) [PMID 32707033]; EBAG9 (BioGRID) [PMID 34079125]; ECI2 (IntAct) [PMID 29426014]; ECT2 (BioGRID) [PMID 31586073]; EEA1 (IntAct/BioGRID) [PMID 29568061]; EEF1D (BioGRID) [PMID 33961781]; EGFR (BioGRID) [PMID 28065597]; EGLN3 (IntAct/BioGRID) [PMID 26972000]; EIF4ENIF1 (IntAct/BioGRID) [PMID 26496610]; ELOVL5 (BioGRID) [PMID 34079125]; EMD (BioGRID) [PMID 23443559, 34079125]; EPHA8 (IntAct/BioGRID) [PMID 35384245]; ERF (IntAct/BioGRID) [PMID 26496610].
SEC16A interacts with ERGIC1 (BioGRID) [PMID 34079125]; ERGIC2 (BioGRID) [PMID 34079125]; ERN2 (IntAct/BioGRID) [PMID 32707033]; ESR1 (IntAct) [PMID 25604459]; ESR2 (IntAct) [PMID 25604459]; ETV4 (IntAct/BioGRID) [PMID 35140242]; ETV6 (IntAct/BioGRID) [PMID 35140242]; EYA2 (IntAct/BioGRID) [PMID 27880917]; EZR (IntAct/BioGRID) [PMID 29568061]; FAM120A (IntAct/BioGRID) [PMID 26496610, 29395067]; FAM120C (IntAct/BioGRID) [PMID 26496610, 29395067]; FAM83A (IntAct/BioGRID) [PMID 26496610]; FAM83B (IntAct/BioGRID) [PMID 26496610]; FAM83D (IntAct/BioGRID) [PMID 26496610]; FAM83H (IntAct/BioGRID) [PMID 26496610]; FBL (IntAct/BioGRID) [PMID 29568061]; FBXW7 (BioGRID) [PMID 33658012]; FIP1L1 (IntAct/BioGRID) [PMID 26496610]; FKBP3 (BioGRID) [PMID 22863883]; FOXA1 (BioGRID) [PMID 30572598]; FOXC1 (BioGRID) [PMID 34551306]; FUBP3 (IntAct/BioGRID) [PMID 26496610]; GABRA1 (BioGRID) [PMID 36030824]; GAK (IntAct/BioGRID) [PMID 26496610]; GARRE1 (BioGRID) [PMID 29395067].
SEC16A interacts with GJA1 (BioGRID) [PMID 34079125]; GJD3 (BioGRID) [PMID 34079125]; GLDC (BioGRID) [PMID 34244482]; GOLGA1 (BioGRID) [PMID 34079125]; GOLGA2 (IntAct/BioGRID) [PMID 26496610, 29568061, 34079125]; GSK3A (BioGRID) [PMID 36779422]; GSK3B (IntAct/BioGRID) [PMID 29568061, 36779422]; GTSE1 (IntAct/BioGRID) [PMID 26496610]; HDAC11 (IntAct/BioGRID) [PMID 23752268]; HDAC3 (IntAct/BioGRID) [PMID 26496610]; HDAC6 (IntAct/BioGRID) [PMID 23752268]; HDAC8 (IntAct/BioGRID) [PMID 23752268]; HDLBP (BioGRID) [PMID 36244648]; HELZ (IntAct/BioGRID) [PMID 26496610, 29395067]; HK1 (IntAct/BioGRID) [PMID 29568061]; HNRNPA1 (IntAct/BioGRID) [PMID 26496610]; HNRNPA2B1 (BioGRID) [PMID 35271311]; HNRNPH3 (IntAct/BioGRID) [PMID 26344197, 26496610]; HNRNPK (IntAct/BioGRID) [PMID 26496610]; HNRNPM (IntAct/BioGRID) [PMID 26496610]; HNRNPUL2 (IntAct/BioGRID) [PMID 26496610]; HOOK2 (IntAct) [PMID 34882091]; HSD17B11 (BioGRID) [PMID 34079125]; HSD3B7 (BioGRID) [PMID 34079125]; HSPA1A (BioGRID) [PMID 32687490].
SEC16A interacts with HSPA1B (BioGRID) [PMID 32687490]; HSPA7 (BioGRID) [PMID 32687490]; HSPB1 (BioGRID) [PMID 30669930]; HSPB8 (IntAct/BioGRID) [PMID 32707033]; IFITM1 (BioGRID) [PMID 34709727]; IFITM3 (BioGRID) [PMID 34709727]; IKBKB (BioGRID) [PMID 35831314]; ILK (IntAct/BioGRID) [PMID 32707033]; IMMP1L (IntAct/BioGRID) [PMID 31617661]; IMPDH1 (IntAct/BioGRID) [PMID 26496610]; IMPDH2 (IntAct/BioGRID) [PMID 26496610]; IQCB1 (IntAct/BioGRID) [PMID 21565611]; IQGAP1 (IntAct/BioGRID) [PMID 26496610]; IRAK1 (IntAct/BioGRID) [PMID 25852190, 32707033]; ISG15 (BioGRID) [PMID 33024031]; KANK2 (IntAct/BioGRID) [PMID 26496610]; KATNA1 (IntAct) [PMID 26929214]; KATNAL2 (IntAct) [PMID 26929214]; KATNB1 (IntAct) [PMID 26929214]; KCNK3 (IntAct) [PMID 36012204]; KDF1 (BioGRID) [PMID 32239614]; KDM1A (BioGRID) [PMID 34709266]; KEAP1 (IntAct) [PMID 34591642]; KIAA1217 (IntAct/BioGRID) [PMID 26496610]; KIF14 (BioGRID) [PMID 31586073].
SEC16A interacts with KIF20A (BioGRID) [PMID 31586073]; KLF15 (IntAct/BioGRID) [PMID 35140242]; KLF16 (IntAct/BioGRID) [PMID 35140242]; KLF5 (IntAct/BioGRID) [PMID 35140242]; KLF6 (IntAct/BioGRID) [PMID 35140242]; KLF8 (IntAct/BioGRID) [PMID 35140242]; KLF9 (IntAct/BioGRID) [PMID 35140242]; KLHL12 (BioGRID) [PMID 27716508, 35120648]; KLK15 (BioGRID) [PMID 26186194]; KRT18 (IntAct/BioGRID) [PMID 22863883, 26496610, 34079125]; KRT8 (BioGRID) [PMID 34079125]; LAMP1 (IntAct/BioGRID) [PMID 29568061]; LAMP3 (BioGRID) [PMID 34079125]; LATS1 (IntAct/BioGRID) [PMID 24255178, 34079125]; LATS2 (IntAct/BioGRID) [PMID 24255178, 32707033]; LIMA1 (IntAct/BioGRID) [PMID 26496610]; LIMK2 (IntAct/BioGRID) [PMID 32707033]; LMNA (IntAct/BioGRID) [PMID 29568061]; LNPK (BioGRID) [PMID 27716508]; LRRC31 (BioGRID) [PMID 33005030]; LRRK2 (IntAct) [PMID 25201882, 31046837]; LZTS2 (BioGRID) [PMID 29395067]; MAP1LC3A (BioGRID) [PMID 24067654]; MAP2K7 (IntAct/BioGRID) [PMID 32707033]; MAP3K3 (IntAct) [PMID 14743216].
SEC16A interacts with MAP7 (IntAct/BioGRID) [PMID 26496610]; MAPK1 (IntAct/BioGRID) [PMID 31980649]; MAPRE1 (IntAct/BioGRID) [PMID 26496610]; MCM2 (BioGRID) [PMID 25963833]; MED23 (IntAct/BioGRID) [PMID 25281560]; MEX3B (BioGRID) [PMID 29395067]; MGST3 (IntAct/BioGRID) [PMID 29568061]; MIA3 (BioGRID) [PMID 28442536]; MIDEAS (IntAct/BioGRID) [PMID 26496610]; MKNK1 (IntAct/BioGRID) [PMID 32707033]; MOB3C (BioGRID) [PMID 37536630]; MTM1 (BioGRID) [PMID 28675297]; MYC (BioGRID) [PMID 29467282]; MYH9 (IntAct/BioGRID) [PMID 26496610]; MYO10 (BioGRID) [PMID 36861887]; MYO18A (IntAct/BioGRID) [PMID 26496610]; MYO19 (IntAct/BioGRID) [PMID 26496610]; MYO6 (IntAct/BioGRID) [PMID 26950368, 29467281]; NAA40 (BioGRID) [PMID 33916271]; NBEAL2 (IntAct) [PMID 29187380]; NCOR2 (IntAct/BioGRID) [PMID 26496610]; NEFL (IntAct/BioGRID) [PMID 28514442]; NEK7 (IntAct/BioGRID) [PMID 32707033]; NFATC4 (IntAct/BioGRID) [PMID 35140242]; NFKB2 (DIP/BioGRID) [PMID 14743216, 35831314].
SEC16A interacts with NR2C2 (BioGRID) [PMID 30463901]; NRBP2 (IntAct/BioGRID) [PMID 32707033]; NTRK1 (BioGRID) [PMID 25921289]; NUDCD1 (IntAct) [PMID 29021621]; NUP155 (BioGRID) [PMID 34079125]; NUP35 (BioGRID) [PMID 32344865]; OCRL (IntAct) [PMID 25107275]; P3H1 (IntAct/BioGRID) [PMID 26496610]; P4HA2 (IntAct/BioGRID) [PMID 26496610]; PAN2 (BioGRID) [PMID 23398456]; PATL1 (BioGRID) [PMID 29395067]; PDCD6 (BioGRID) [PMID 27716508]; PDHA1 (IntAct/BioGRID) [PMID 29128334]; PDK4 (IntAct/BioGRID) [PMID 32707033]; PEF1 (BioGRID) [PMID 27716508]; PFDN2 (IntAct/BioGRID) [PMID 26496610]; PFN1 (BioGRID) [PMID 34079125]; PHF21A (BioGRID) [PMID 34709266]; PHLPP1 (BioGRID) [PMID 33397691]; PICALM (IntAct/BioGRID) [PMID 26496610]; PIH1D1 (IntAct/BioGRID) [PMID 26496610, 28515276]; PIK3C2A (IntAct/BioGRID) [PMID 26496610]; PIK3CA (IntAct) [PMID 34591642]; PKN3 (IntAct/BioGRID) [PMID 32707033]; PKP2 (IntAct/BioGRID) [PMID 26496610].
SEC16A interacts with PKP3 (IntAct/BioGRID) [PMID 26496610]; PLEKHA4 (BioGRID) [PMID 31091453]; PLEKHA5 (IntAct/BioGRID) [PMID 26496610]; PLGRKT (IntAct) [PMID 29568061]; PML (BioGRID) [PMID 34795231]; PPEF1 (IntAct/BioGRID) [PMID 28330616]; PPP1CB (IntAct/BioGRID) [PMID 26496610]; PPP1R13L (IntAct/BioGRID) [PMID 26496610]; PRKAR2A (IntAct/BioGRID) [PMID 26496610]; PRKAR2B (IntAct/BioGRID) [PMID 26496610]; PRKN (BioGRID) [PMID 35256949, 35987950]; PRMT1 (BioGRID) [PMID 34728620]; PRPF8 (BioGRID) [PMID 28515276]; PRRC2A (BioGRID) [PMID 29395067]; PRRC2B (IntAct/BioGRID) [PMID 26496610, 29395067]; PSMA1 (IntAct/BioGRID) [PMID 29568061]; PSMF1 (BioGRID) [PMID 31114588]; PTBP3 (IntAct) [PMID 22575643]; PTPN1 (BioGRID) [PMID 32877691]; PTPN23 (BioGRID) [PMID 34761192]; PTRH2 (BioGRID) [PMID 29568061]; PUM1 (IntAct/BioGRID) [PMID 26496610]; PXMP2 (BioGRID) [PMID 34079125]; PXN (BioGRID) [PMID 34079125]; R3HDM2 (BioGRID) [PMID 29395067].
SEC16A interacts with RAB11A (IntAct/BioGRID) [PMID 29568061]; RAB5A (IntAct/BioGRID) [PMID 29568061, 34079125]; RAB7A (BioGRID) [PMID 34432599]; RAB9A (IntAct/BioGRID) [PMID 29568061, 34079125]; RAF1 (BioGRID) [PMID 36244648]; RB1CC1 (BioGRID) [PMID 34226595]; RBM14 (IntAct/BioGRID) [PMID 26496610, 35271311]; RBM39 (IntAct/BioGRID) [PMID 26496610]; RBM4 (IntAct/BioGRID) [PMID 26496610]; RC3H1 (BioGRID) [PMID 26170170, 30209976]; RC3H2 (BioGRID) [PMID 30209976]; RCOR1 (BioGRID) [PMID 34709266]; RECQL4 (BioGRID) [PMID 29229926]; REL (BioGRID) [PMID 35831314]; RELA (BioGRID) [PMID 35831314]; RHBDD1 (BioGRID) [PMID 31177093]; RIPK4 (IntAct/BioGRID) [PMID 26972000]; RNF113A (BioGRID) [PMID 35819319]; RNF152 (BioGRID) [PMID 29300766]; RNF183 (BioGRID) [PMID 29300766]; RNF2 (BioGRID) [PMID 24457600]; RNF214 (BioGRID) [PMID 29395067]; RNF31 (BioGRID) [PMID 27545878]; RNF43 (BioGRID) [PMID 34702444, 35676246]; RPN1 (BioGRID) [PMID 34079125].
SEC16A interacts with RPN2 (BioGRID) [PMID 34079125]; RPS6KL1 (IntAct/BioGRID) [PMID 32707033]; SAMD4B (BioGRID) [PMID 29395067]; SAR1A (BioGRID) [PMID 35844135]; SAR1B (BioGRID) [PMID 35844135]; SASS6 (BioGRID) [PMID 34079125]; SAV1 (IntAct/BioGRID) [PMID 24255178, 26496610]; SCO1 (IntAct/BioGRID) [PMID 29568061]; SCYL2 (IntAct/BioGRID) [PMID 32707033]; SEC13 (IntAct/BioGRID) [PMID 25201882, 26496610, 28514442, 33961781, 35271311]; SEC23A (IntAct/BioGRID) [PMID 26496610, 33961781]; SEC23B (IntAct/BioGRID) [PMID 26496610, 30596474, 33961781]; SEC24A (IntAct/BioGRID) [PMID 26496610, 30596474]; SEC24B (IntAct/BioGRID) [PMID 26496610, 30596474]; SEC24C (IntAct/BioGRID) [PMID 26496610, 30596474]; SEC24D (BioGRID) [PMID 30596474]; SEC61B (BioGRID) [PMID 34079125]; SEC62 (BioGRID) [PMID 34079125]; SHC1 (IntAct/BioGRID) [PMID 19380743]; SIRT6 (BioGRID) [PMID 34244565]; SIRT7 (BioGRID) [PMID 22586326]; SKP2 (BioGRID) [PMID 33961781]; SLC25A46 (BioGRID) [PMID 32877691]; SMAP2 (BioGRID) [PMID 29395067]; SMARCB1 (IntAct) [PMID 30108113].
SEC16A interacts with SMG7 (IntAct/BioGRID) [PMID 26496610, 29395067]; SNCA (BioGRID) [PMID 36634849]; SOX2 (IntAct/BioGRID) [PMID 23667531]; SOX4 (IntAct/BioGRID) [PMID 35140242]; SPART (IntAct/BioGRID) [PMID 26496610]; SQSTM1 (BioGRID) [PMID 34079125]; SSR1 (BioGRID) [PMID 34079125]; ST7 (BioGRID) [PMID 29395067]; STAMBPL1 (BioGRID) [PMID 33961781]; STAT4 (IntAct/BioGRID) [PMID 35140242]; STIL (BioGRID) [PMID 34079125]; STIM1 (BioGRID) [PMID 34079125]; STK38 (IntAct/BioGRID) [PMID 32707033]; STK38L (IntAct) [PMID 30108113]; STX4 (BioGRID) [PMID 34079125]; STX6 (BioGRID) [PMID 34079125]; SYNE3 (BioGRID) [PMID 34079125]; SYNPO (IntAct/BioGRID) [PMID 26496610]; TBK1 (BioGRID) [PMID 31114588]; TDRD3 (BioGRID) [PMID 29395067]; TEC (IntAct/BioGRID) [PMID 32707033]; TERF1 (BioGRID) [PMID 20811636]; TERF2 (BioGRID) [PMID 20811636]; TES (BioGRID) [PMID 28378594]; TFRC (BioGRID) [PMID 34709727].
SEC16A interacts with TGOLN2 (IntAct/BioGRID) [PMID 29568061]; TIPARP (BioGRID) [PMID 35439318]; TLE2 (BioGRID) [PMID 37689310]; TMPO (BioGRID) [PMID 28902428, 34079125]; TMPRSS2 (BioGRID) [PMID 34709727]; TMT1A (BioGRID) [PMID 34079125]; TNF (IntAct) [PMID 20195357]; TNIP2 (BioGRID) [PMID 27609421]; TNK1 (IntAct/BioGRID) [PMID 26496610]; TNRC6A (BioGRID) [PMID 29395067]; TNRC6B (BioGRID) [PMID 29395067]; TNRC6C (BioGRID) [PMID 29395067]; TOMM22 (IntAct/BioGRID) [PMID 29568061]; TOP3B (BioGRID) [PMID 34709727, 35748872]; TRAF2 (BioGRID) [PMID 22792062]; TRAF3 (BioGRID) [PMID 22792062]; TRIM29 (IntAct/BioGRID) [PMID 26496610]; TRIM31 (BioGRID) [PMID 34650049]; TRIM37 (BioGRID) [PMID 32908313]; TRIM66 (BioGRID) [PMID 31753913]; TRIM67 (BioGRID) [PMID 36215168]; TRPS1 (IntAct/BioGRID) [PMID 26496610]; TSG101 (BioGRID) [PMID 19542561]; TUBA1A (IntAct/BioGRID) [PMID 29568061]; TUBG1 (IntAct/BioGRID) [PMID 29568061].
SEC16A interacts with UBE3B (BioGRID) [PMID 35271311]; UHMK1 (IntAct/BioGRID) [PMID 32707033]; ULK1 (BioGRID) [PMID 27203176]; ULK2 (BioGRID) [PMID 27203176]; USO1 (IntAct/BioGRID) [PMID 22792062, 26496610]; VAC14 (IntAct) [PMID 29187380]; VASP (BioGRID) [PMID 34079125]; VCL (IntAct/BioGRID) [PMID 26496610]; VCP (BioGRID) [PMID 23383273]; VIRMA (BioGRID) [PMID 29507755]; WDR33 (IntAct/BioGRID) [PMID 26496610]; WDR77 (BioGRID) [PMID 28977470]; WNK3 (IntAct/BioGRID) [PMID 32707033]; XPNPEP3 (IntAct/BioGRID) [PMID 27173435]; XPO1 (BioGRID) [PMID 26673895]; XRN1 (BioGRID) [PMID 29395067]; YAP1 (BioGRID) [PMID 25796446]; YWHAG (IntAct/BioGRID) [PMID 36931259]; YWHAH (IntAct/BioGRID) [PMID 36931259]; ZBTB38 (BioGRID) [PMID 29490077]; ZDHHC5 (IntAct) [PMID 31402609]; ZFP36 (BioGRID) [PMID 29395067]; ZFPL1 (BioGRID) [PMID 34079125]; ZKSCAN1 (IntAct/BioGRID) [PMID 26496610]; ZRANB1 (BioGRID) [PMID 35944360].
SEC16A interacts with ZYX (BioGRID) [PMID 34079125].
SEC16A is in a complex with CHUK (CORUM) [PMID 14743216]; FBXW7 (CORUM) [PMID 14743216]; IKBKB (CORUM) [PMID 14743216]; IKBKG (CORUM) [PMID 14743216]; MAP3K14 (CORUM) [PMID 14743216]; NFKB2 (CORUM) [PMID 14743216]; REL (CORUM) [PMID 14743216]; RELA (CORUM) [PMID 14743216]; USP2 (CORUM) [PMID 14743216].